GO term: nucleobase-containing compound kinase activity
Species: Pseudomonas aeruginosa PAO1
Database: Gene Ontology annotations
Description: Catalysis of the transfer of a phosphate group, usually from ATP or GTP, to a nucleobase, nucleoside, nucleotide or polynucleotide substrate.
Identifier: GO:0019205
Parent terms: is a kinase activity
Child terms with annotated genes: nucleoside diphosphate kinase activity (4); deoxynucleoside phosphate kinase activity, ATP as phosphate donor (2); nucleoside monophosphate kinase activity (4)
Aspect: molecular function
Evidence codes: IEA electronic annotation

Genes annotated directly (1):
- adk (adenylate kinase): enables, IEA

Further genes annotated to more specific terms (7):
cmk gmk ndk pyrH sucC sucD tmk
